Organism: Homo sapiens
Source: Harmonizome dataset GeneRIF Biological Term Annotations
Set type: biological term
Association: gene-biological term associations from literature-supported statements describing functions of genes
Measurement: association by literature curation

Genes (58):
SOD1, GLI3, SLC6A3, ACHE, UTS2, MID1, SLC6A4, PPP1R17, NR1H3, NRG1, MIR181C, MT-ND1, SIX3, KCNA2, SRD5A2, MAPT, TAAR1, COMT, CNR1, TACR1, FHOD1, BSCL2, NOS1, MIR17, FGFR1,
ZYX, DRD3, RAC1, ALDH1A1, NR5A1, HCN1, OTX2, NR1H2, HTR2A, KCNJ6, ITGB5, FAAH, ZIC3, GPHN, BMP2, SHH, CDH2, GRIN3A, DISC1, FGFR2, PAX6, ALDH1A2, HTR1B, OPRM1, LEPR,
PRKN, DRD2, AKT1, SLC17A6, SVIL, CDK5R1, FGFR3, GLI1

Gene set: ventral
Ventral is a geometric modifier describing parts pertaining to the front or anterior of any structure, for example ventral striatum. (Experimental Factor Ontology, EFO_0001662)
